Relations of Homo sapiens LUZP2 in curated interaction databases, through Pathway Commons

LUZP2 interacts with CBX5 (IntAct) [PMID 21888893]; ESR1 (IntAct) [PMID 21182205]; HNRNPL (BioGRID) [PMID 28611215]; TNIK (IntAct) [PMID 31413325].